Diamond-Blackfan anemia 18
Xenopus laevis, Alliance of Genome Resources disease annotations

A Diamond-Blackfan anemia that has material basis in heterozygous mutation in the RPL18 gene on chromosome 19q13.33.

Identifier: DOID:0111896
Synonyms: DBA18; RPL18-RELATED CONDITION; RPL18-related Diamond-Blackfan anemia
Parent terms: is a autosomal dominant disease; is a Diamond-Blackfan anemia
Evidence codes: IEA electronic annotation

Associated genes (2):
- rpl18.L (ribosomal protein L18 L homeolog): implicated via orthology, IEA based on RPL18 (Hsa)
- rpl18.S (ribosomal protein L18 S homeolog): implicated via orthology, IEA based on RPL18 (Hsa)
